# clathrin coat of trans-Golgi network vesicle

Organism: Rattus norvegicus
Source: Gene Ontology annotations
Aspect: cellular component
Evidence codes: IBA biological aspect of ancestor; IDA direct assay; IEA electronic annotation

A clathrin coat found on a vesicle of the trans-Golgi network.

Genes annotated directly (1):
- Synrg (synergin, gamma): part of, IDA PMID:10477754; IBA; IEA

Genes annotated directly: part of, IEA (4):
AC105531.1, Clta, Cltb, Cltc

Shown not to apply (1):
- Dnm1l (dynamin 1-like): part of, IDA PMID:9472031

Further genes annotated to more specific terms (12):
Aftph, Ap1b1, Ap1g1, Ap1g2, Ap1m1, Ap1m2, Ap1s1, Ap1s2, Ap1s3, Ap2b1, Clba1, Slc18a3

Identifier: GO:0030130
Synonyms: clathrin coat of TGN vesicle
Parent terms: is a clathrin vesicle coat; part of Golgi apparatus; part of trans-Golgi network transport vesicle membrane
Child terms with annotated genes: AP-1 adaptor complex (12)
